Organism: Mus musculus (genes given as human orthologs)
Source: Harmonizome dataset Allen Brain Atlas Adult Mouse Brain Tissue Gene Expression Profiles
Set type: tissue
Association: gene-tissue associations by differential expression of gene across tissues
Measurement: gene expression by in situ hybridization

High expression (284):
RGP1, KCNJ13, SQSTM1, SIGLEC1, ZBTB18, ST13, MRPS9, PTGER1, KIF3B, OSM, CFAP96, SMIM19, EXOC3L1, C3orf62, FBXL8, AHCYL1, TMEM169, MMP2, BPIFC, PRSS58, LPCAT2, CC2D1B, MVB12B, ZNF597, TFDP2,
NAALAD2, S1PR2, GART, MRPL34, ZFAND1, VAMP8, UBE2R2, SAA2-SAA4, FANCM, CLDN14, NAF1, MGMT, FKBP7, CPEB3, ACO2, RUVBL2, NFASC, NPB, PYROXD1, PTRHD1, PHPT1, MRS2, TIMM21, DNAJC18, PGLS,
EPC1, IL1A, RPP14, SMAD6, NIBAN2, FBXO5, ITGA9, ELMOD2, CCDC42, SALL4, TEKT5, OCEL1, ATG2A, FUT9, CCDC68, TRIM72, SAXO6, HIBCH, SMYD4, ADAM32, SLC22A15, TSEN54, STPG3, PLD1, FOXR1,
OTOP2, OSBPL7, TRMU, DDX51, MRPL20, FERMT3, RENBP, MVB12A, NDUFB3, MPC2, NCR1, TREX2, DUSP28, KCNJ10, ZNF212, GLIS2, TENT5D, PRXL2A, NOD1, MTUS2, OLFML3, TCAF2, ODF1, ATP6V1G3, GARS1,
PKN3, THNSL1, BMP10, SLC60A2, EIF5B, MREG, QRFPR, CCT7, NSD1, GHITM, PREP, CCDC38, INTS6L, BRS3, DCAF15, TMEM232, NEK9, KRT73, INSR, ACAA2, ACOT4, IRAK1BP1, JMY, C9orf50, SIGLEC8,
MECR, GPR157, LRRC3C, ZNF398, WTAP, NIPAL1, ZZZ3, JAKMIP2, H2AZ1, RXFP4, TRPV4, EIF1AY, COX11, WNK1, TOMM34, SELENOP, ZDHHC3, FRMD5, STEAP1, ENPP2, FAM161A, XAF1, NGDN, NAT2, NDUFV1,
JMJD6, MYO5C, LOC100129361, PLEKHG4, SLC2A9, NUPR2, DMAP1, ITSN1, KIF2B, SCP2, SFTPC, EPHA10, EPM2A, SSRP1, C5AR1, NFKBID, ACOX2, SCRN2, INTS1, ATP23, EIF2A, SEC14L4, CDC37, POLM, MTA3,
NDRG1, DIP2A, SLC9A1, HSP90AB1, CABLES2, PIGO, CST9L, ITPR2, CXXC4, GLS2, MSANTD3, OR51E1, RPS18, FGD1, LRPPRC, COL14A1, COL4A6, PDLIM4, KCND1, DTNB, NFYC, TRIM40, B9D1, SFRP1, LYZL6,
HPD, EPAS1, INKA1, UBL3, C8orf82, NAALADL1, TMEM102, HAT1, PRKAG1, KIF6, ADAMTS3, TRADD, ORC1, USP8, TMEM65, RANBP3, DMGDH, TSEN15, OTOA, GLUD1, LIF, ITFG1, BCL2A1, TNK2, FDXR,
CCDC174, OR6B1, NOL8, ZNF146, ASXL1, GAS2, GSKIP, CFAP53, CUEDC2, TMEM71, ESRRG, S100A13, ZNF8, TLK2, BCL2, CHCHD7, NR1D2, FBXO24, LIAT1, DDX49, ADPRHL1, RBAK, PHF24, CCDC126, TMEM26,
RCBTB1, CFAP69, TYMS, FRMPD1, DAB2, IFT88, MRPS10, GPR183, GOLGA1, LRR1, RPL4, NIPBL, MUTYH, NFAT5, SLC45A4, IKBKG, ACTA1, RASIP1, PITRM1, TAS2R1, PLCD4, PAX8, ACKR4, SIX6, FGFR2,
FSIP1, CRYAB, NRL, GMNN, ATF1, SLAIN1, HCCS, TSG101, UPP1

Low expression (262):
LRRC3B, FBXW4, TRIP13, TAF12, LCN6, MID1, DGKG, CNOT6L, RAMP1, CHODL, CRYL1, OPN1LW, DRD1, BAIAP2L2, CYP17A1, POGLUT2, UTP15, CYB5R4, LRRIQ4, PLOD2, IRF7, DNASE1, MYOCD, ZNF354A, ARID1B,
SELENOK, CERCAM, PTPRU, TBX6, CHD1L, COMMD1, OSGEP, AKNAD1, TPH2, NT5C2, PDE3B, FANCB, RHAG, PCDH18, C11orf91, DAB1, AHCTF1, DSG4, FERRY3, SLCO1A2, GHRHR, SLC12A7, CDK20, SLC33A2, BBS1,
KCNB2, PRRC1, SECTM1, GNG4, ANKRD44, DMBT1, ZIC4, SAR1A, CCDC116, CNPY4, CXorf66, CFI, C9orf43, CRY2, TECTA, PRKG2, DCDC1, FLRT3, LAS1L, SLC25A35, SLC2A4, FOXF2, GPRC6A, CASP2, CPA5,
RTCB, PRR9, NUPR1, LLGL2, GEMIN4, TIPE3, PPEF2, PCSK1, WIZ, KREMEN2, UGT2A2, PDLIM5, C19orf44, TMEM79, PCDHA2, LAMA4, POPDC1, PTGS2, TREM1, SCN2A, CXCL13, WFDC1, MICOS10, EPHA7, AMELY,
SLX4IP, KCNE3, ACTL7B, UTS2B, PPRC1, NIPAL2, AKR1B10, MAGEB16, CAPN10, CDPF1, WDHD1, ATP11B, PNRC2, ARID3B, TRPS1, EHF, CENPM, LHFPL1, UNC5D, BPIFB3, MN1, SHC1, EEF1B2, PRR12, RNF183,
OR13C8, LRRC10, EFNA2, SLC44A5, NELL2, UQCRQ, CATSPERG, BTN2A2, VAX1, TOLLIP, CST11, HERC1, MAB21L3, CNIH3, NEK7, CYB561D1, REG3G, GNAO1, SAG, C6orf141, PDILT, NXPH2, VAMP4, TSPAN10, IFT54,
MIS12, NAA35, RNASE2, CGA, CRIP1, TSGA13, TWF2, DLX6, CRIM1, TMEM179B, GATA5, HOOK1, CDC25C, CYP7B1, MBD6, UBE2G2, ADGRF1, SLC25A38, LRATD1, PRR14, MYO9B, EIF2B2, MTIF2, BCAT2, RNASE10,
TXNDC11, YIPF5, KCNQ5, DCTN6, MPO, GMEB1, ADAMDEC1, EXOC6, GRIP1, CPNE5, STX5, TRPM6, CIAO2A, BPIFA3, WIF1, PARD3, WFDC5, MMP17, CCDC125, TMEM183A, LIX1, PGAP1, NLRP9, FXR2, NEDD8,
IFT38, FAM76A, IYD, TFAP2D, SLC6A6, SHC2, SOX6, PRG2, NOS3, MANSC1, TMC3, RRAS, ZMYND8, RNASE13, FBXL7, MAS1, MAOB, MTRFR, ADAMTS9, POU5F1, LCT, SLTM, HSD17B6, PELI1, SMAD5,
PXK, MACROH2A1, LTK, SLC36A2, LRRC15, GHDC, MICAL1, FTSJ3, BEX4, EMC3, NPC1L1, CCDC15, CCSAP, ERO1A, HPX, ZFP2, FAH, RBBP9, ASF1A, CTH, UXT, FGD6, KITLG, VAMP5, LRFN3,
CALHM5, EXOC3, PSME1, OAF, CAPN13, UBE2K, RBM12B, TFAP2C, PRDM1, AMN, FZD6, EXT2

Gene set: r5 part of spinal vestibular nucleus
